Organism: Homo sapiens
Source: miEAA, GO Annotations indirect mature

microRNAs (128):
- hsa-let-7a-3p
- hsa-let-7b-3p
- hsa-let-7b-5p
- hsa-let-7c-5p
- hsa-let-7f-1-3p
- hsa-let-7f-2-3p
- hsa-miR-1185-1-3p
- hsa-miR-1185-2-3p
- hsa-miR-1225-3p
- hsa-miR-1246
- hsa-miR-1277-5p
- hsa-miR-129-1-3p
- hsa-miR-1295b-5p
- hsa-miR-1297
- hsa-miR-136-5p
- hsa-miR-149-5p
- hsa-miR-155-5p
- hsa-miR-15a-5p
- hsa-miR-15b-5p
- hsa-miR-16-5p
- hsa-miR-182-5p
- hsa-miR-183-5p
- hsa-miR-184
- hsa-miR-190a-3p
- hsa-miR-1910-5p
- hsa-miR-1912-3p
- hsa-miR-192-5p
- hsa-miR-195-5p
- hsa-miR-199a-5p
- hsa-miR-203a-3p
- hsa-miR-215-5p
- hsa-miR-221-5p
- hsa-miR-224-5p
- hsa-miR-26a-1-3p
- hsa-miR-26a-5p
- hsa-miR-26b-5p
- hsa-miR-27a-3p
- hsa-miR-29a-3p
- hsa-miR-29a-5p
- hsa-miR-29b-3p
- hsa-miR-3064-3p
- hsa-miR-3065-3p
- hsa-miR-3156-5p
- hsa-miR-3194-3p
- hsa-miR-33a-3p
- hsa-miR-346
- hsa-miR-3606-3p
- hsa-miR-3679-3p
- hsa-miR-369-3p
- hsa-miR-3692-5p
- hsa-miR-374a-5p
- hsa-miR-374b-5p
- hsa-miR-377-3p
- hsa-miR-383-3p
- hsa-miR-3938
- hsa-miR-3974
- hsa-miR-409-3p
- hsa-miR-409-5p
- hsa-miR-410-3p
- hsa-miR-425-5p
- hsa-miR-4252
- hsa-miR-4300
- hsa-miR-433-5p
- hsa-miR-4433a-3p
- hsa-miR-4465
- hsa-miR-448
- hsa-miR-4643
- hsa-miR-4683
- hsa-miR-4715-3p
- hsa-miR-4738-3p
- hsa-miR-4749-3p
- hsa-miR-4768-3p
- hsa-miR-4786-5p
- hsa-miR-4789-5p
- hsa-miR-4793-3p
- hsa-miR-4793-5p
- hsa-miR-4794
- hsa-miR-4804-5p
- hsa-miR-501-5p
- hsa-miR-5011-5p
- hsa-miR-508-5p
- hsa-miR-513a-3p
- hsa-miR-513c-3p
- hsa-miR-548c-3p
- hsa-miR-551a
- hsa-miR-551b-3p
- hsa-miR-558
- hsa-miR-5591-5p
- hsa-miR-5683
- hsa-miR-5691
- hsa-miR-5692b
- hsa-miR-5692c
- hsa-miR-5697
- hsa-miR-6071
- hsa-miR-6083
- hsa-miR-616-5p
- hsa-miR-6502-3p
- hsa-miR-6512-3p
- hsa-miR-664a-5p
- hsa-miR-6716-3p
- hsa-miR-6720-5p
- hsa-miR-6726-5p
- hsa-miR-6728-3p
- hsa-miR-6769a-3p
- hsa-miR-6771-3p
- hsa-miR-6787-3p
- hsa-miR-6805-3p
- hsa-miR-6807-5p
- hsa-miR-6840-5p
- hsa-miR-6849-3p
- hsa-miR-6888-5p
- hsa-miR-7161-3p
- hsa-miR-744-5p
- hsa-miR-766-3p
- hsa-miR-769-5p
- hsa-miR-7703
- hsa-miR-8064
- hsa-miR-8073
- hsa-miR-8485
- hsa-miR-877-3p
- hsa-miR-9-5p
- hsa-miR-920
- hsa-miR-92a-3p
- hsa-miR-93-3p
- hsa-miR-942-5p
- hsa-miR-96-5p
- hsa-miR-98-3p
- hsa-miR-99b-3p

microRNA set: negative regulation of glycogen biosynthetic process (GO:0045719)
